# RXRA (retinoid X receptor alpha)

Organism: Homo sapiens
Source: ChIP-Atlas target genes
Method: ChIP-seq peaks within 1 kb of the transcription start site, averaged over public experiments; at most 1,000 genes are listed

Genes ranked by mean peak score (1000):
LPCAT3, SREBF1, DHRS3, MTRNR2L2, NUDT15, SLC25A20, REXO4, ACADVL, SLC45A4, MTRNR2L8, NRL, RARB, WDFY2, TMCO6, NEURL2, CTSA, ARNT, NDUFS7, FLOT1, TBP, PSMB1, PDE12, TAGLN2, C3, ACACA,
TNPO3, USP32, AJUBA, ZGPAT, ARFRP1, DCAF11, ECH1, ACSL3, SERPINE1, CCDC174, DENND4B, DONSON, AIFM2, SLC51B, SH2B1, MRPS31, FASTKD1, DOT1L, NR1I3, NFKBIA, GBE1, ETFDH, C4orf46, ETFA, ABCB11,
FRMPD1, ALKBH7, HINT2, ADAM17, NDRG2, VGLL4, CDCA7L, IBTK, HNRNPUL1, PPP6R1, SRCAP, LOC730183, CDK11A, SDCBP2, CFB, APOA5, COQ10A, TP53I3, UROS, BCCIP, ABCA1, AGT, TP53INP2, TSLIG2, PPP6R3,
SIRT5, LBX2, RRN3, PPME1, C2CD3, PIKFYVE, IRF9, ADGRG3, GMPPA, B9D1, KANSL3, OXA1L, RNF111, HERC5, IL6ST, SH3D19, ALDOC, SOCS2, RB1CC1, OTUD7B, RBKS, BABAM2, PPIL2, TACO1, ACYP1,
FAM227B, DTWD1, KMT5A, UBR4, SLC25A47, TCIRG1, CAT, TMEM171, H4C2, ZNF148, ARSB, SMARCD2, CA5A, STX16, ANKRD28, ACAA2, TIGD2, AOPEP, IQGAP2, SERPINC1, ACSL1, OGFOD2, A1BG, RNF207, TTC39C,
TMEM182, SLC67A2, EGLN2, ZC2HC1C, SCAP, H4C12, CHD3, MOV10L1, RMND5A, GFOD1, RBAK-RBAKDN, RBAK, IFT70A, SCAF1, TECPR1, STX18, NFE2L2, FLYWCH2, TXNDC5, CCNL1, RXRA, NUDC, DAGLB, TANK, GPATCH8,
PEPD, PDSS2, ACOX2, ICAM1, SREBF2, POLDIP3, CTSZ, RPL37, PCNA, INTS9, HMBOX1, KNG1, TTI2, ETFB, PPP1R12B, ABCG1, RBMS1, OXSM, NGLY1, H4C15, H4C14, SLC19A3, IDH1, TBCEL-TECTA, TBCEL,
AMBP, TARS1, KEAP1, SLC25A35, COL18A1, GPR108, RGPD2, PHKA1, DYNLT4, SLC25A18, RGPD1, TMBIM6, ZBTB20, SLC25A34, IFNGR1, ACSM2B, SPIN1, TXNDC11, USP42, FUT5, HSD17B4, STT3B, UNKL, APOA2, GPR137,
TMEM17, HRCT1, PSMC3IP, BTBD19, ACSM2A, CEP70, SH3BGRL2, ITIH3, PCK1, TRIB1, ISCA1, CYB5R4, CBS, TMEM53, ARMH1, ZNF184, MAGOH, C1RL, CDS2, PAFAH2, SDR39U1, SDC1, NR0B2, VASN, MLYCD,
PNISR, MFSD1, SCARB1, F2, BSDC1, TMEM9, DBI, C2orf76, RNF145, TBL1X, PARL, FRA10AC1, ADCY10, CEP41, MFSD8, ABHD18, TSPAN4, PRPF4, CDC26, TIMM13, PEX19, CLDN9, HUS1, COQ5, KATNBL1,
MTFR2, S100A2, NUF2, MTF2, AP3S2, HSPA8, ZNF225, AGMAT, HPCAL1, MGAT4B, MINDY2, NBR1, FASN, SLC36A1, SKIL, LINC03041, SELENOI, ADGRF3, SPAG5, USPL1, HMGB1, HBP1, EPM2A, TMEM139, ADGRG7,
C16orf95, CHPT1, WDR74, ABCC6, KDM1A, ROCK2, NQO2, SEPTIN9, UROC1, RIMOC1, MAP2K3, PMPCB, MASP2, OXSR1, ACLY, KRT8, AMOTL2, IMMT, DCAF10, MRPL34, TSG101, ERCC6L2, SERPINB1, NGEF, GSDMD,
MGST2, NR1D1, STAT3, TEF, RPS3A, GYS2, OGDHL, MRPL12, SOD2, MFN2, ELOVL6, GLT8D1, ATP1B1, TIMMDC1, MED9, PROK1, HAL, AASS, TNS1, ALDH3A2, SLC25A45, SF3A3, FCAMR, BCAR3, PCBP2,
GPCPD1, TMEM259, MFF, AFG1L, HBS1L, ATP5MC2, RGPD8, RGPD5, DHCR7, AKAP1, H4C3, UAP1, HADHB, HADHA, DNTTIP2, NCOA4, CLCN3, DNAJB1, SEMA4G, SEMA4B, KIAA1217, FAM107B, LRRFIP2, GBA1, POM121,
ATOSA, SHTN1, G6PC1, MED23, RBBP5, PGM1, DLC1, TRIM4, AADAT, BAIAP2, BCL3, PPIP5K2, H4C11, GIN1, UGT2B10, PPP1R15B, DEAF1, PARP2, TBCCD1, APCS, BHLHE40, HPN, SUPT5H, BRCA1, SPATA1,
RPL27, KRAS, EXOSC4, ARHGAP22, TLN1, GUCA2B, PTPN4, ATP10D, PDE11A, PLEC, ARHGAP24, MLF2, SDHAF3, SCOC, RFFL, DDX39B, NOL7, OSMR, HSPE1-MOB4, HSPE1, HSPD1, PHYH, KPNA7, CREB3, ARHGEF1,
CSTF1, AURKA, ZBTB7C, WDR55, TMEM230, VAMP5, TOB1, OPA1, CPT2, LAPTM5, COMT, MRPL44, CDK5RAP1, CHID1, TTI1, RPRD1B, CYP2D6, NANP, LCK, LONP2, ABCC11, MTOR, MAP3K7CL, ATP5MC3, TATDN3,
NSL1, TRMT2A, RANBP1, MAOB, NME1-NME2, NME1, FABP1, PCCA, RBM7, C11orf71, TRAPPC12, RAB37, UGT1A4, NAT8, ATXN2, RHBDD1, NR1H3, TMEM242, PRSS27, IL13RA1, TMEM86A, LEKR1, SPRED2, SLC30A1, SERP1,
EIF2A, PACSIN2, PRELID3B, RNFT1, LTBP1, PTPRF, ANG, RAB17, ENOSF1, MDM2, S100A16, KAT6B, C4B_2, C4B, ACACB, FZD5, CLCF1, BCL6, ATG5, SHH, LIME1, ARIH2, CFAP69, ARL14EPL, MAN1C1,
CAST, ARL6IP1, CYP2E1, COPS4, TMBIM1, THPO, ERRFI1, ZSCAN30, LRRC59, METTL3, GGA1, NPAS4, RBP4, SMAD3, H4C4, C3orf86P, ARL4A, MAF, POLR1E, CYP4A22, SIAH1, SMG5, SULT2A1, COPS7B, H2BC4,
DNAJB11, MFAP3L, C2orf42, CYB5A, ZCCHC4, CCDC107, ACSL5, IRF2BPL, CYP3A43, ITGB2, FGA, MDC1, ABHD2, CLUL1, GRHPR, ZNF219, IST1, SPEF2, SLC35A3, RNASE4, RPS7, LIPA, NR2C1, SPA17, SIAE,
NTAN1, HDDC2, LRG1, LOC730098, COX18, SH3BP4, SMAD7, ZNF44, LEO1, F7, NADK, CD14, DDIT4, ZNF843, PRDM10, SCAF8, RFC5, RIPK1, PA2G4, AK2, CYBA, SKIC2, NELFE, THAP10, LRRC49,
WDR81, RILP, CREB3L3, MYO18A, SHF, CPN2, PPARGC1A, CHCHD1, TPRA1, EPS8L2, COTL1, AKR1C2, SEC23A, LRIG2, HPD, ASCC2, MRPS16, PPAT, PAICS, MTHFD2L, CNOT2, MRPS23, TAF6L, ZDHHC6, VTI1A,
SLC50A1, ACBD4, UBP1, ABCD4, SNX17, EIF2B4, SPATA22, GABARAPL1, SLC35D1, RARG, PC, KAT6A, MBD6, PLK2, INPP1, ATP6V0E2, H4C8, SHFL, NOTCH2NLC, U2SURP, PTP4A2, C4BPB, LOC100289561, NNMT, IRF5,
AXL, ANKS4B, GPRC5A, MYADM, RMND1, DCPH1, NAT1, SERPINF1, BDH1, TOP1MT, LOC110384692, C4A, CRKL, SULT1A1, TAF9, RAD17, AK6, POFUT1, PLAGL2, NHLRC1, KAT8, GCN1, GPR39, CYP8B1, STAT6,
CHCHD2, AHCY, MACROH2A1, DICER1, SLC19A1, CARS1, ZNF165, FAAP24, CEP89, WTAP, AHSG, CDV3, PICALM, TRAK2, STRADB, BAZ1B, GFM1, POLR3E, TOMM70, LNP1, ZNF292, ORM1, MLLT10, IFRD1, HJV,
FOXJ3, POM121C, FGD4, DUSP10, C11orf24, NOLC1, CYB5R2, PUS10, PEX13, LY6K, PCTP, SLC23A2, GLTPD2, GABPA, ATP5PF, RASSF5, PKP4, ELF3, IRS1, INTS12, GSTCD, ESRRA, SMIM20, IQCN, AQP3,
POC1A, ORAI3, QNG1, FDXACB1, CFAP68, DUSP23, MST1, CTH, BIN1, CYP1A1, CHD9, HAAO, UQCRQ, RCL1, GDF9, FOXP1, SAC3D1, EIF2B2, BHLHA15, PERP, TMEM184A, GPLD1, GADD45A, SIKE1, HNMT,
TAF1A, ATR, CEP120, NIBAN2, TMED5, CCDC18, CCNT1, DCP1A, PPP2R1A, WDR11, ARL14EP, AGXT, FXR1, CEP78, SVBP, ERMAP, GNG5, UCHL5, RO60, PLS1, CCL15, SLC24A1, INTS14, COX7A2, SEC14L4,
OASL, HINT3, LRSAM1, POLD3, RIOK3, CLUH, UGGT1, ORAI1, TTC31, PIM1, ARHGAP9, ZNF780B, PKN2, ACADM, TRMT61B, PEX3, ADAT2, PRR19, PAFAH1B3, OR9Q1, NIT2, CHD8, CLXN, HNRNPD, JMY,
CCDC59, TSLIG3B, APOB, LPIN2, ANPEP, ADK, OARD1, NFYA, CDC14B, GTF2H2C_2, NDUFS4, ZSWIM1, OAS1, CDKN2D, TMEM101, E2F3, DNAJC11, TRIQK, COMMD2, TXNDC15, MARS1, CD274, SLC22A3, NAA50, ATP6V1A,
ABHD6, DCLRE1B, AP4B1, HEXIM2, SACM1L, KATNA1, APBB1IP, SMIM12, MVD, VTA1, SERPINA1, NMBR, VTN, CYTH1, MCRIP1, ACY1, FAM228B, UPRT, N4BP2L1, MTRF1L, PRODH2, MMP15, CFAP20, AQR, SSBP1,
SLC46A3, DMAP1, CASC3, PANK2, TGFBR2, SCNN1A, HRG, HADH, SECTM1, ZBTB38, PEX2, HIBCH, FAM177A1, SLC26A1, ZNF740, CSAD, AMD1, PHACTR4, ATF3, SF3B6, PDZK1, GSTA4, FADS2, KREMEN1, HSDL2,
BOLA3, CRIP3, PHLPP1, CRY1, CPB2, RPL5, ZNF823, LDHA, CABLES2, EDEM2, IL1R1, WASHC2C, KDM3A, RBM19, HMGB2, PPARG, EPDR1, ASNSD1, ASDURF, PPP5D1P, CALM3, NOS2, BANP, FAM13A, TEFM,
VPS26C, RCAN1, PSMD9, PLEKHM3, AP1AR, GTF2H2C, EPHX1, SLX1B, SLX1A, BOLA2B, BOLA2, ALDH3B1, CUL9, ZBTB45, FTCD, UGT1A3, KLLN, SNRPE, ETV4, MIGA1, ZFAND5, LOC102724652, CRYAA, ACAT2, UGT2A3,
TMPRSS6, THUMPD3, DRG1, TRIP4, KGD4, CDK19, ZBTB37, ELMO1, CCDC77, DYNLT1, HDGFL2, HMGCR, DDC, COPB1, CX3CL1, PRMT5, SART1, NCOA7, MTIF2, PGLYRP2, EBAG9, TYK2, METTL18, FIRRM, FGGY,
TBC1D10B, MYL11, DUS1L, LEAP2, SLC44A1, UPP1, ANXA9, MAPK6, MTARC2, DGLUCY, ITFG2, PISD, SS18, CES1, ZNF76, SPHK2, RPL18, ZNF3, NDUFB7, INHBE, GATD3B, GATD3, UTP15, ANKRA2, RRAS,
ZNF672, WASHC2A, TTC36, DSTYK, ACOT7, RIN1, EXD1, CHP1, P2RX7, HNRNPF, MBNL1, ZNG1E, SRI, CLN8, RPS6KA5, PARP4, CENPA, C6orf89, RBM28, LTBR, PCYT2, EFEMP2, FGG, PLXNB2, ASL,
TAOK3, PITPNM1, HIKESHI, ANAPC15, NMNAT1, LZIC, DUSP9, KCNMA1, MIA3, HORMAD2, SEC31A, PLA1A, PSMD3, GALM, DGKD, CITED2, MOB4, SLC67A1, MAP3K9, DAB2, IPO4, KLF11, SARDH, SLC33A1, TSSC4,
GALP, EEF2, LAMTOR5, USP3, TMT1B, SAR1B, NEDD9, IL32, MATR3, IFT38, CLK2, OSBPL9, UPF2, TINAGL1, INTS7, DTL, CDIPT, TOB2, USP40, HMGCS2, BCKDHB, GPT, PAXBP1, YJU2B, HSD17B14
